Organism: Danio rerio
Source: FishEnrichr library GO Biological Process 2018
Set type: genes annotated to a Gene Ontology biological process

Genes (29):
alkbh5 eny2 gle1 LOC100001363 LOC100538123 LOC101882892 LOC101885828 LOC103909472 LOC103911624 LOC108179151 LOC559538 nup107 nup85 nup88 nup93 nxf1a nxf1b pcid2 polr2d si:dkey-17o15 si:dkeyp-97b10 thoc1 thoc2 thoc3 thoc5
thoc7 zc3h11a zc3h3 zgc:171310

Gene list: mRNA export from nucleus (GO:0006406)
